Organism: Homo sapiens
Source: miEAA, GO Annotations indirect mature

microRNAs (58):
hsa-miR-10a-5p hsa-miR-125a-5p hsa-miR-126-5p hsa-miR-1277-5p hsa-miR-140-3p hsa-miR-1468-3p hsa-miR-193a-3p hsa-miR-193b-3p hsa-miR-199a-3p hsa-miR-203a-3p hsa-miR-214-3p hsa-miR-30a-5p hsa-miR-30b-5p hsa-miR-30c-5p hsa-miR-30d-5p hsa-miR-30e-5p hsa-miR-3163 hsa-miR-3190-5p hsa-miR-33a-5p hsa-miR-33b-5p hsa-miR-3613-3p hsa-miR-3662 hsa-miR-3680-3p hsa-miR-371b-5p hsa-miR-373-5p
hsa-miR-374b-3p hsa-miR-3926 hsa-miR-421 hsa-miR-4280 hsa-miR-4282 hsa-miR-4325 hsa-miR-433-3p hsa-miR-4480 hsa-miR-450b-5p hsa-miR-4524a-5p hsa-miR-4524b-5p hsa-miR-4775 hsa-miR-4795-3p hsa-miR-496 hsa-miR-497-3p hsa-miR-507 hsa-miR-548aj-5p hsa-miR-548aw hsa-miR-548f-5p hsa-miR-548g-5p hsa-miR-548s hsa-miR-548x-5p hsa-miR-557 hsa-miR-590-3p hsa-miR-616-5p
hsa-miR-664a-3p hsa-miR-7154-5p hsa-miR-7703 hsa-miR-8060 hsa-miR-877-5p hsa-miR-888-5p hsa-miR-892b hsa-miR-92a-3p

microRNA set: positive regulation of cell killing (GO:0031343)
